# late onset Parkinson's disease

Organism: Danio rerio
Source: Alliance of Genome Resources disease annotations
Evidence codes: IEA electronic annotation

A Parkinson's disease characterized by onset of motor symptoms typically after 60 years of age.

Associated genes (24):
- si:busm1-194e12.8 (si:busm1-194e12.8): implicated via orthology, IEA based on HLA-DRA (Hsa)
- tbp (TATA box binding protein): implicated via orthology, IEA based on TBP (Hsa)
- maptb (microtubule-associated protein tau b): implicated via orthology, IEA based on MAPT (Hsa)
- gstp1.2 (glutathione S-transferase pi 1.2): implicated via orthology, IEA based on GSTP1 (Hsa)
- adh8a (alcohol dehydrogenase 8a): implicated via orthology, IEA based on ADH1C (Hsa)
- atxn3 (ataxin 3): implicated via orthology, IEA based on ATXN3 (Hsa)
- pmpcb (peptidase, mitochondrial processing subunit beta): implicated via orthology, IEA based on UQCR-C1 (Dme)
- mapta (microtubule-associated protein tau a): implicated via orthology, IEA based on MAPT (Hsa)
- atxn2 (ataxin 2): implicated via orthology, IEA based on ATXN2 (Hsa)
- adh8b (alcohol dehydrogenase 8b): implicated via orthology, IEA based on ADH1C (Hsa)
- psap (prosaposin): implicated via orthology, IEA based on PSAP (Hsa)
- gba1 (glucosylceramidase beta 1): implicated via orthology, IEA based on GBA1 (Hsa)
- uchl1 (ubiquitin carboxyl-terminal esterase L1 (ubiquitin thiolesterase)): implicated via orthology, IEA based on Uch (Dme)
- adh5l (alcohol dehydrogenase 5-like): implicated via orthology, IEA based on ADH1C (Hsa)
- lrrk2 (leucine-rich repeat kinase 2): implicated via orthology, IEA based on Lrrk (Dme)
- eif4g1a (eukaryotic translation initiation factor 4 gamma, 1a): implicated via orthology, IEA based on EIF4G1 (Hsa)
- lrrk1 (leucine-rich repeat kinase 1): implicated via orthology, IEA based on Lrrk (Dme)
- eif4g1b (eukaryotic translation initiation factor 4 gamma, 1b): implicated via orthology, IEA based on EIF4G1 (Hsa)
- mhc2dga (major histocompatibility complex class II DGA gene): implicated via orthology, IEA based on HLA-DRA (Hsa)
- zgc:77938 (zgc:77938): implicated via orthology, IEA based on ADH1C (Hsa)
- gstp1.1 (glutathione S-transferase pi 1.1): implicated via orthology, IEA based on GSTP1 (Hsa)
- uqcrc1 (ubiquinol-cytochrome c reductase core protein 1): implicated via orthology, IEA based on UQCR-C1 (Dme), UQCRC1 (Hsa)
- uchl3 (ubiquitin carboxyl-terminal esterase L3 (ubiquitin thiolesterase)): implicated via orthology, IEA based on Uch (Dme)
- zgc:123107 (zgc:123107): implicated via orthology, IEA based on HLA-DRA (Hsa)

Further genes annotated to more specific terms (6):
- chchd10 (coiled-coil-helix-coiled-coil-helix domain containing 10)
- chchd2 (coiled-coil-helix-coiled-coil-helix domain containing 2)
- faah2a (fatty acid amide hydrolase 2a)
- faah2b (fatty acid amide hydrolase 2b)
- pla2g6 (phospholipase A2, group VI (cytosolic, calcium-independent))
- vps35 (VPS35 retromer complex component)

Identifier: DOID:0060892
Synonyms: late onset Parkinson disease; late onset Parkinson disease, hereditary; PD
Parent terms: is a Parkinson's disease
Child terms with annotated genes: Parkinson's disease 1 (2); Parkinson's disease 8 (2); Parkinson's disease 17 (1); Parkinson's disease 14 (1); Parkinson's disease 22 (2)
